endodermal sinus tumor
Rattus norvegicus, Rat Genome Database disease ontology annotations

A germ cell cancer that has material basis in cells that line the yolk sac of the embryo.

Identifier: DOID:1911
Synonyms: endodermal sinus tumors; endodermal sinus tumour; hepatoid yolk sac tumour; infantile embryonal carcinoma; yolk sac neoplasm; yolk sac tumor
Parent terms: is a mixed cell type cancer; is a germ cell cancer; is a germ cell and embryonal cancer; is a Mesonephroma
Evidence codes: ISO sequence orthology

Genes annotated directly (6):
- Fgf8 (fibroblast growth factor 8): ISO PMID:11764380
- Wnt2b (Wnt family member 2B): ISO PMID:16822086
- Sall4 (spalt-like transcription factor 4): ISO PMID:23347651
- Tnfsf8 (TNF superfamily member 8): ISO from CTD PMID:9111512
- Afp (alpha-fetoprotein): ISO PMID:17525908
- Ctnnb1 (catenin beta 1): ISO PMID:16822086
